# negative regulation of vitamin D receptor signaling pathway (GO:0070563)

Organism: Mus musculus
Source: miEAA, GO Annotations indirect mature

microRNAs (7):
- mmu-miR-134-5p
- mmu-miR-15a-5p
- mmu-miR-466d-5p
- mmu-miR-466f
- mmu-miR-466i-5p
- mmu-miR-466k
- mmu-miR-466l-5p
